Alternating esotropia
Homo sapiens, Human Phenotype Ontology gene annotations

Esotropia in which either eye may be used for fixation.

Identifier: HP:0001137
Synonyms: Alternating cross eyes
Parent terms: is a Esotropia

Genes with this phenotype in their diseases (11):
- MPDZ (multiple PDZ domain crumbs cell polarity complex component): hydrocephalus, nonsyndromic, autosomal recessive 2 (OMIM:615219, 1/4)
- SLC38A8 (solute carrier family 38 member 8): foveal hypoplasia - optic nerve decussation defect - anterior segment dysgenesis syndrome (OMIM:609218, occasional)
- PPP2R5D (protein phosphatase 2 regulatory subunit B'delta): Houge-Janssens syndrome type 1 (ORPHA:457279, very rare)
- LMNB1 (lamin B1): Autosomal dominant primary microcephaly (ORPHA:2514, frequent)
- COG8 (component of oligomeric golgi complex 8): COG8-CDG (ORPHA:95428, occasional)
- CDC42BPB (CDC42 binding protein kinase beta): Chilton-Okur-Chung neurodevelopmental syndrome (OMIM:619841, 1/12)
- CLCN6 (Cl-/H+ antiporter 6): neuronal ceroid lipofuscinosis 15 (OMIM:619173, 1/3)
- LMBRD2 (LMBR1 domain containing 2): developmental delay with variable neurologic and brain abnormalities (OMIM:619694, 1/10)
- SPOUT1 (SPOUT domain containing methyltransferase 1): neurodevelopmental disorder with poor growth, seizures, and brain abnormalities (OMIM:621154, 1/6)
- LIM2 (lens intrinsic membrane protein 2): cataract 19 multiple types (OMIM:615277, 1/3)
- DPP6 (dipeptidyl peptidase like 6): Autosomal dominant primary microcephaly (ORPHA:2514, frequent)

Genes in whose patients this phenotype was looked for and not seen (1):
- COG8 : COG8-congenital disorder of glycosylation (OMIM:611182, 0/1)
